# iris synechia

Organism: Mus musculus
Source: Mouse Genome Informatics, Mammalian Phenotype annotations of single-gene genotypes

an adhesion (synechia) of the iris to the cornea or lens of the eye that may develop from glaucoma, cataracts, uveitis, or keratitis or as a complication of surgery or trauma to the eye; synechiae may prevent or impede flow of aqueous fluid between the anterior and posterior chambers of the eye, resulting in angle closure glaucoma

Genes whose perturbation gives this phenotype (26):
- Abhd11 (abhydrolase domain containing 11): Abhd11<tm1Esco>/Abhd11<tm1Esco> PMID:32579589
- Acadsb (acyl-Coenzyme A dehydrogenase, short/branched chain): Acadsb<em1(IMPC)J>/Acadsb<em1(IMPC)J>
- Ahsg (alpha-2-HS-glycoprotein): Ahsg<tm1.1(KOMP)Vlcg>/Ahsg<tm1.1(KOMP)Vlcg>
- Amotl2 (angiomotin-like 2): Amotl2<em1(IMPC)Mbp>/Amotl2<em1(IMPC)Mbp>
- Apmap (adipocyte plasma membrane associated protein): Apmap<em1(IMPC)J>/Apmap<em1(IMPC)J>
- Apoca (anterior polar cataract): Apoca/Apoca<+> PMID:3209064
- Awat2 (acyl-CoA wax alcohol acyltransferase 2): Awat2<tm1.2Golc>/Awat2<tm1.2Golc> PMID:32851726; Awat2<tm1.2Golc>/Y PMID:32851726
- Bcar3 (breast cancer anti-estrogen resistance 3): Bcar3<tm1Lern>/Bcar3<tm1Lern> PMID:19365570
- Chic2 (cysteine-rich hydrophobic domain 2): Chic2<tm1b(EUCOMM)Wtsi>/Chic2<+>
- Cpap (centrosome assembly and centriole elongation protein): Cpap<tm1a(EUCOMM)Wtsi>/Cpap<tm1a(EUCOMM)Wtsi> PMID:23166506
- Cubn (cubilin): Cubn<tm1b(EUCOMM)Hmgu>/Cubn<+>
- Ey3: Ey3/Ey3<+> PMID:16332269
- Frem2 (Fras1 related extracellular matrix protein 2): Frem2<em1Hali>/Frem2<em2Hali> PMID:30802441
- Itfg2 (integrin alpha FG-GAP repeat containing 2): Itfg2<em1(IMPC)J>/Itfg2<+>
- Kcnv1 (potassium channel, subfamily V, member 1): Kcnv1<em1(IMPC)J>/Kcnv1<em1(IMPC)J>
- Mettl5 (methyltransferase 5, N6-adenosine): Mettl5<em1(IMPC)Hmgu>/Mettl5<em1(IMPC)Hmgu>
- Myom2 (myomesin 2): Myom2<em1(IMPC)J>/Myom2<em1(IMPC)J>
- Rab10 (RAB10, member RAS oncogene family): Rab10<em1(IMPC)J>/Rab10<+>
- Sag (S-antigen, retina and pineal gland (arrestin)): Sag<tm1a(EUCOMM)Wtsi>/Sag<tm1a(EUCOMM)Wtsi>
- Sema3f (sema domain, immunoglobulin domain (Ig), short basic domain, secreted, (semaphorin) 3F): Sema3f<tm1b(EUCOMM)Hmgu>/Sema3f<tm1b(EUCOMM)Hmgu>
- Taco1 (translational activator of mitochondrially encoded cytochrome c oxidase I): Taco1<em1(IMPC)J>/Taco1<em1(IMPC)J>
- Tex2 (testis expressed gene 2): Tex2<tm1.1(KOMP)Vlcg>/Tex2<tm1.1(KOMP)Vlcg>
- Tfap2b (transcription factor AP-2 beta): Tfap2b<tm1b(EUCOMM)Wtsi>/Tfap2b<+>
- Tssk4 (testis-specific serine kinase 4): Tssk4<em1(IMPC)J>/Tssk4<em1(IMPC)J>
- Ube3b (ubiquitin protein ligase E3B): Ube3b<em1(IMPC)Bay>/Ube3b<+>
- Zfp597 (zinc finger protein 597): Zfp597<em1(IMPC)J>/Zfp597<em1(IMPC)J>

Further genes annotated to more specific terms (20):
- Adam17 (a disintegrin and metallopeptidase domain 17)
- Bmp4 (bone morphogenetic protein 4)
- Col4a1 (collagen, type IV, alpha 1)
- Cyp1b1 (cytochrome P450, family 1, subfamily b, polypeptide 1)
- Foxc1 (forkhead box C1)
- Foxe3 (forkhead box E3)
- Foxf2 (forkhead box F2)
- Ints15 (integrator complex subunit 15)
- Lgr4 (leucine-rich repeat-containing G protein-coupled receptor 4)
- Limk2 (LIM domain kinase 2)
- Lmx1b (LIM homeobox transcription factor 1 beta)
- Msx2 (msh homeobox 2)
- Pax6 (paired box 6)
- Pitx2 (paired-like homeodomain transcription factor 2)
- Ppp1r13l (protein phosphatase 1, regulatory subunit 13 like)
- Sh3pxd2b (SH3 and PX domains 2B)
- Sipa1l3 (signal-induced proliferation-associated 1 like 3)
- Stk35 (serine/threonine kinase 35)
- Vav2 (vav guanine nucleotide exchange factor 2)
- Zeb1 (zinc finger E-box binding homeobox 1)

Identifier: MP:0004222
Synonyms: iris synechiae
Parent terms: is a abnormal iris morphology
Child terms with annotated genes: anterior iris synechia (20); posterior iris synechia (1)
